Set: optic nerve coloboma
Species: Homo sapiens
Database: Harmonizome dataset HPO Gene-Disease Associations
Description: congenital defect of the optic nerve in which some part of the structure is absent (Mammalian Phenotype Ontology, MP_0010717)
Link: http://compbio.charite.de/hpoweb/showterm?id=HP:0000588
Set type: phenotype
Association: gene-phenotype associations by mapping disease genes to disease phenotypes
Measurement: association by data aggregation

Genes (17):
ACTB, ACTG1, BCOR, CC2D2A, DDX11, IGBP1, INPP5E, NAA10, NIPBL, PAX2, PAX6, PTCH1, RPGRIP1L, SALL4, SH2B1, TMEM216, TMEM67
